purine-pyrimidine metabolic disorder
Drosophila melanogaster, Alliance of Genome Resources disease annotations

An inherited metabolic disorder involving dysfunction of purine and pyrimidine metabolism.

Identifier: DOID:653
Synonyms: inborn errors of purine-pyrimidine metabolism; purine-pyrimidine metabolism, inborn errors
Parent terms: is a inherited metabolic disorder
Child terms with annotated genes: adenylosuccinase lyase deficiency (1); orotic aciduria (2); xanthinuria (2); adenine phosphoribosyltransferase deficiency (1); phosphoribosylpyrophosphate synthetase superactivity (1); gout (7); dihydropyrimidine dehydrogenase deficiency (2); Lesch-Nyhan syndrome (2); purine nucleoside phosphorylase deficiency (2)
Evidence codes: IEA electronic annotation

Associated genes (5):
- CG11089 (uncharacterized protein): implicated via orthology, IEA based on ATIC (Hsa)
- CG16758 (uncharacterized protein): implicated via orthology, IEA based on PNP (Hsa)
- CG18128 (uncharacterized protein): implicated via orthology, IEA based on PNP (Hsa)
- CRMP (Collapsin Response Mediator Protein): implicated via orthology, IEA based on DPYS (Hsa)
- r-l (rudimentary-like): implicated via orthology, IEA based on UMPS (Hsa)

Further genes annotated to more specific terms (14):
- su(r) (suppressor of rudimentary)
- Prps (Phosphoribosyl pyrophosphate synthetase)
- Octbeta1R (Octopamine beta1 receptor)
- MFS9 (Major Facilitator Superfamily Transporter 9)
- ry (rosy)
- Aprt (Adenine phosphoribosyltransferase)
- Octbeta2R (Octopamine beta2 receptor)
- mal (maroon-like)
- Octbeta3R (Octopamine beta3 receptor)
- Adsl (Adenylosuccinate lyase)
- TrpA1 (Transient receptor potential cation channel A1)
- XRCC1 (XRCC1)
- Uro (Urate oxidase)
- r (rudimentary)
